# Myeloid cell, Ovary, High-grade serous ovarian cancer

Organism: Homo sapiens
Source: CellMarker 2.0
Tissue: Ovary
Condition: High-grade serous ovarian cancer

Marker genes (2):
- C1QB (complement C1q B chain): experiment (PMID 34527431)
- LYZ (lysozyme): experiment (PMID 34527431)

Cell Ontology: CL:0000763
Papers: Stromal infiltrating mast cells identify immunoevasive subtype high-grade serous ovarian cancer with poor prognosis and inferior immunotherapeutic response. Oncoimmunology 2021 (PMID 34527431)
